GO term: proteoglycan catabolic process
Species: Macaca mulatta
Database: Gene Ontology annotations
Description: The chemical reactions and pathways resulting in the breakdown of proteoglycans, any glycoprotein in which the carbohydrate units are glycosaminoglycans.
Identifier: GO:0030167
Synonyms: proteoglycan breakdown; proteoglycan catabolism; proteoglycan degradation
Parent terms: is a proteoglycan metabolic process; is a glycoprotein catabolic process
Child terms with annotated genes: heparan sulfate proteoglycan catabolic process (11); chondroitin sulfate proteoglycan catabolic process (6); dermatan sulfate proteoglycan catabolic process (4); heparin proteoglycan catabolic process (1); keratan sulfate proteoglycan catabolic process (1)
Aspect: biological process
Evidence codes: IEA electronic annotation

Genes annotated directly (3):
- ADAMTS12 (ADAM metallopeptidase with thrombospondin type 1 motif 12): involved in, IEA
- ADAMTS20 (ADAM metallopeptidase with thrombospondin type 1 motif 20): involved in, IEA
- ADAMTS4 (ADAM metallopeptidase with thrombospondin type 1 motif 4): involved in, IEA

Further genes annotated to more specific terms (18):
APRT, ARSB, GLB1, GNS, GPC1, GUSBA, HEXA, HEXB, HPSE, HYAL1, HYAL4, IDS, IDUA, NAGLU, POMK, SGSH, SULF1, SULF2
